microRNA set: Sgsm2
Species: Mus musculus
Database: miEAA, miRTarBase mature

microRNAs (2):
- mmu-miR-495-3p
- mmu-miR-1192
